# PMC10995332__F4

Organism: Homo sapiens
Source: Harmonizome dataset PFOCR Pathway Figure Associations 2024
Set type: pathway
Association: protein-pathway associations extracted from figures in published literature
Measurement: association by literature curation

MiRNAs affect the occurrence and development of EMT in liver cancer cells by activating the TGFB signaling pathway and cross-talking multiple signaling pathways including PI3 K and MAPK (Pathway Figure Optical Character Recognition, )

Genes (15):
SMAD4, SMAD7, CDH2, SMAD6, SMAD3, DNMT3B, SMAD5, SP1, SMAD2, SMAD9, MMP2, MMP9, VIM, SMAD1, FAP

Study: PMC10995332
Link: https://pfocr.wikipathways.org/figures/PMC10995332__F4.html
